# Small Midface

Organism: Homo sapiens
Source: Harmonizome dataset DisGeNET Gene-Phenotype Associations
Set type: phenotype
Association: gene-phenotype associations curated from genetic association studies
Measurement: genetic association by data aggregation from genome-wide association and other genetic association studies

Genes (23):
- BRPF1 (bromodomain and PHD finger containing 1)
- AMMECR1 (AMMECR nuclear protein 1)
- SETBP1 (SET binding protein 1)
- EHMT1 (euchromatic histone lysine methyltransferase 1)
- KLC4 (kinesin light chain 4)
- FGFR2 (fibroblast growth factor receptor 2)
- KLHL7 (kelch like family member 7)
- NACC1 (nucleus accumbens associated 1)
- PIGQ (phosphatidylinositol glycan anchor biosynthesis class Q)
- NPR2 (natriuretic peptide receptor 2)
- RAF1 (Raf-1 proto-oncogene, serine/threonine kinase)
- HNRNPK (heterogeneous nuclear ribonucleoprotein K)
- SF3B4 (splicing factor 3b subunit 4)
- FGF14 (fibroblast growth factor 14)
- NFIX (nuclear factor I X)
- NSD1 (nuclear receptor binding SET domain protein 1)
- COL2A1 (collagen type II alpha 1 chain)
- TRIP11 (thyroid hormone receptor interactor 11)
- MAGEL2 (MAGE family member L2)
- RAD51 (RAD51 recombinase)
- FBN1 (fibrillin 1)
- CUL7 (cullin 7)
- KMT2A (lysine methyltransferase 2A)

Link: https://www.disgenet.org/browser/0/1/0/C2673410
